Organism: Mus musculus
Source: Mouse Genome Informatics, Mammalian Phenotype annotations of single-gene genotypes

Genes whose perturbation gives this phenotype (2):
- Kiss1 (KiSS-1 metastasis-suppressor): Kiss1<tm1Coll>/Kiss1<tm1Coll> PMID:17563351
- Nos2 (nitric oxide synthase 2, inducible): Nos2<tm1Mrl>/Nos2<tm1Mrl> PMID:10377046

Further genes annotated to more specific terms (42):
Safb, Gnrh1, Gnrhr, Uchl1, Irs2, Lhcgr, Nsmf, Cyp19a1, Sgpl1, Fshr, Hoxa5, Inha, Ncoa1, Sult1e1, Ncoa3, Nr1h3, Pappa, Prl, Esr1, Abca1, Timp1, Kdm3b, Clock, Ggt1, Cpeb3,
Ghr, Tiparp, Cnr1, Nos3, Gata4, Ddr2, Inhba, Cmklr2, Prlr, Crybb2, Lhb, Kiss1r, Kdm5b, Lhx9, Nr2c2, Tmco1, Gprc6a

Phenotype: abnormal circulating estradiol level
aberration in the blood concentration of this most potent estrogen
Identifier: MP:0005183
Synonyms: abnormal circulating level of estradiol; abnormal circulating level of oestradiol; abnormal circulating oestradiol level
Parent terms: is a abnormal circulating estrogen level
Child terms with annotated genes: decreased circulating estradiol level (31); increased circulating estradiol level (17)
